Organism: Homo sapiens
Source: Harmonizome dataset Allen Brain Atlas Adult Human Brain Tissue Gene Expression Profiles
Set type: tissue
Association: gene-tissue associations by differential expression of gene across tissues
Measurement: gene expression by microarray

High expression (1639):
CENPH, PCDH18, CD5, ANKRD7, GLG1, TAGAP, STRA13, LOC100131532, GPC3, ZDHHC15, SCAND1, LOC100287525, AASDHPPT, MCTP2, ISM1, HRH3, ALB, HDC, NEB, LPA, KRT13, MPV17L2, LYPD6B, CCDC86, TUBB3,
CAMLG, CFAP97, FAM110B, LRCH2, JPT1, RAP1B, UTP11, SALL4, SENP6, NAA38, CDC25A, SGO2, GPR83, APCDD1, TUBB, SMIM10L2A, DKK1, GPD1L, WBP4, NOL3, CEP70, ITGB3BP, ZNF75D, COG5, SNX7,
LYPD6, RSU1, PIWIL2, GAD1, IGFBP3, SSTR1, QRFPR, MAD2L1, KATNAL1, NORAD, MIR137HG, LOC642852, PTP4A1, CTXN2, MYBPC2, GPC4, LSM7, LOC375196, RPA1, SYT6, URB1-DT, CHEK1, CNTNAP3P2, CNTNAP3, COPS3,
VPS33A, QPCT, KIFAP3, NUB1, IL13RA2, GABRG3, RCN2, SMIM10L2B, RSPO2, PPP1R1C, DUT, MAOB, DNAJC2, ARMCX2, NPB, TLR10, TMEM14A, CLTCL1, TUBBP6, SCOC, FAIM, EXOC3-AS1, ENY2, TMEM45B, TUBB7P,
MBLAC2, AZI2, MSRB2, UBE2S, WNK3, THEM4, CHRNA7, NUDT21, BPHL, SEMA3C, CCNO, JCHAIN, CTAGE9, CTAGE6, CTAGE4, CTAGE11P, MAGED1, ATP10D, ATP8A2, SNX4, GNG2, MIA2, DAAM1, HMGCLL1, RPP40,
DNAJC13, ZNF568, LINC02880, KPNA2, MAK16, MRPS6, ATP6V1A, MTMR9, HSDL1, ARMCX1, CTH, ACSL4, PDE5A, C10orf88, PPAT, PLK3, PPIL1, PODNL1, DLX5, PTS, GRN, TUSC1, ANXA3, VAT1, CDT1,
LOC100049716, SNRPD2P1, ZBED10P, UQCC6, TRIM58, APLP2, WDR77, TXNDC5, AHCY, TEK, CDKN2D, RAB6D, SARAF, DCAF4, SP5, MPHOSPH6, CCDC50, ACTG1, FBXL2, TSG101, ABCB6, UBE2N, TSN, TUFT1, ZMYM1,
ISG20, CCT5, ASB1, EIF3J-DT, INPP5K, KCNE2, TMEM35A, PARVB, FBXO6, MEGF11, ARL5A, LOC728485, ZAP70, PLEKHM3, SLC25A1, SLC4A7, GET1, CTAGE1, RAD17, PSMD9, TERF2IP, MTCH2, COX7A2L, SUSD1, STMN2,
PDHA1, LNPEP, ALK, PLD6, BCKDHB, SCN7A, TUBA1A, UFD1, ATP6V1D, LOC100132240, TUBB2A, DLX2, ARPC1A, PSMD1, SARNP, MRPS35, RRAGB, SMG8, PEX19, FAM90A1, C16orf82, SMAD5-AS1, NECAP1, UCHL1, NIPSNAP3A,
NIT2, MAN1B1-DT, AGRP, TRMT112P6, TPRG1L, PITHD1, ZNF233, CLIC1, RGS17, TRAPPC4, CRYM, BLOC1S2, BRINP3, TMEM182, TRMT112, TBX3, ZFP28, PMCH, ARMCX5, MAEA, HMGN4, ARMC6, RCC1L, HENMT1, TSPAN12,
TTC5, RESP18, FLVCR1-DT, MRPL17, NUDT18, CDCA8, FAM47E, COX17, CCDC7, AP1M1, RBAKDN, DDX25, ZNF527, MRPL20, MAP2K5, GTF2E1, IQCH, SSR4P1, GUCY1B1, SLC18A2, HRAS, GSS, UBL5, SRP14, RPN1,
SLC7A4, HSD17B10, PANX1, ATP6V1G1, KCNIP4, KLHL12, SCAMP1, NRDC, KLHDC8B, RTL8A, FAM91A1, WDR48, SV2C, THNSL2, LRRC40, LOC100132831, CCDC24, GRAMD1C, ASNSD1, PRKG1, RHEB, WDR36, ZPR1, TRAIP, AEN,
CCDC28A, CFAP68, PCSK1N, DHRS4-AS1, SEM1, DPY30, SCAPER, PYROXD1, PARN, CLDN1, CD274, PSMD10, VWDE, LINC00574, CCDC32, TOX2, P4HA2, HCFC1R1, UBC, FAM90A12, AMACR, SPATC1, SCRN3, PTBP3, TMEM17,
ZWINT, PDZD11, PSMB4, RNF7, DPP7, SIL1, CHEK2, DHRS7B, FAM114A2, CYP4X1, ARL6IP1, SAYSD1, EPCAM, NUDT11, EFL1, LAMTOR2, MARCHF11, CHL1, TP53TG3, FUCA1, CDS2, OCRL, DNAJC28, NUFIP2, COMTD1,
CCNA1, SGMS2, PAPSS1, VCL, ABRAXAS2, TP53BP1, TUSC2, ADISSP, RERE, DAP3, DHX58, EIF3J, KBTBD6, CATSPER3, B3GALT6, MAOA, IDH1, B4GALT7, EIF4A1P6, LOC644662, C1orf50, LINC00839, YIPF1, SLC50A1, COMMD8,
PDCD5, HSD17B7P2, NRAS, GEN1, PRPF18, PTPN9, CRLF3, JRKL, TMEM42, SULF1, PSMB7, OSTM1, DPYSL3, C15orf40, MAGED4B, RANGRF, RRAGA, PROC, IGFBP1, GADD45GIP1, CFAP119, ISL1, CAPNS1, NUDT10, LSM4,
OSBPL10, DRG2, PSMB2, NAP1L6P, RAB3C, SRA1, CALY, FBXO30, MLPH, ERCC8, RRN3P2, AKIRIN1, CGNL1, SPC25, LIX1, PIM2, LOC100129361, TPST1, PRMT2, TRAM2-AS1, ZNF449, PCBD1, AIFM2, GULP1, CRADD,
GHDC, SSBP1, CDKN1C, GPX1P1, LOC100132147, TAF6L, PTPRM, TUBB2B, SNRPD3, ZC2HC1C, GFER, CENPE, RBM45, DNAAF1, ATAT1, KLHL8, GNAI1, PSMD14, SLC1A4, GLRX5, VCP, SYNGR3, AGPAT2, DOK5, DCHS2,
ABHD15, SPINT2, STRAP, SWT1, LIN7B, ARHGAP18, IMPACT, NAP1L5, DYNLRB1, MRPL30, GBA1, ELOA, CRAT, PARP3, PSMB1, DLX1, TCEAL7, PEX39, CTAGE15, TMTC3, GABRB1, TUSC3, TIMCC, TSPAN19, BCAS2,
DDAH2, TTC9C, GTF2B, NIPSNAP3B, TRPV2, CHPF2, DACH1, TRAPPC2L, RABAC1, BMPR2, OPTN, NDUFAF2, TMEM47, NLN, HSF2, HCRTR2, TXN, ATL1, ZFP90, ACTR1A, NAGK, CENPO, PBDC1, TDRP, SGSH,
NEK10, COPS8, SMARCAL1, SEC23IP, RNF25, RAMAC, MAFG, SLC9A6, CASK, YKT6, EIF3C, DNTTIP2, BNIP1, LOC440934, SMIM29, MORN4, GMDS, BSCL2, SLC6A15, CMAS, NLRP2, CHEK2P2, FERMT3, FAM120AOS, SCAND3,
CPEB3, RBBP8, SCPEP1, ACOT12, ATP8A1, ZNF676, SNU13, MMUT, IFT56, MRPL40, HMGCR, QNG1, TMEM248, CALCR, UBFD1, PKP3, EIF3CL, LINC00310, SPRYD4, CISD1, TXNDC9, TMEM230, MSH2, DZIP3, TTC39A,
LPL, DYNC1I1, AK9, ATP6V1F, WDR54, EMC1, SRBD1, TTPAL, IPO11, GALNT16, MAPK1IP1L, NDN, AKAP14, SLC17A5, ITFG1, SLC5A3, ADH5, GFPT1, DENR, UBE2B, STMP1, TAMM41, C1orf53, NXF2, SCN9A,
IFT140, TMEM126B, PTDSS1, RALBP1, UQCC1, STRN3, XK, TBC1D7, ADPGK, TUBA1B, DCUN1D4, POT1, MLLT1, MLX, MRPL41, KLHL13, TCTA, ELAVL2, THBS3, THG1L, LRRC70, UTS2B, NCBP1, TMEM267, LOC100130256,
DACH2, FABP4, ACTR10, GCLM, DTD1, GRK6, AVEN, RPAP3, TXNRD3, LEPR, LSG1, CD151, RAN, FAM238C, TRAPPC13, DDX4, JKAMP, ACADS, ITGA3, RAB31, SRP19, MTMR6, TMX4, CPLANE2, PAM,
CYP4Z2P, SPACA9, ANKRD27, C2orf76, CD8A, RCCD1, LOC730101, PTRHD1, CHUK, CYP2U1, DRC12, SIM1, WDR6, INTS2, C8orf82, RBM18, PPP1R2B, SHC2, G3BP2, UBE2T, BTF3L4, ABAT, PHF1, POC5, IFIT5,
FZD5, OAZ3, MARVELD1, KLHL9, COPZ1, PALM2AKAP2, TDRD12, PYCR1, PCYOX1, PHB1, CUL4B, PPIL3, KIF22, KIF7, SLC25A39, POFUT2, PLXNA3, RFK, JMJD4, ATMIN, SARDH, CPAMD8, PPHLN1, SMIM14, PLA2G1B,
PEMT, TM2D2, TSEN34, AP3S2, KL, METTL1, HGSNAT, SLC7A8, EIF4A1, TOR3A, PPM1N, SEC23A, CREB3, DCUN1D5, FABP6, TLE6, CYP2C8, MAGEE2, MED10, CAPZA1, BORCS5, MLLT3, LRRC36, BYSL, SLC41A2,
KCNA4, CITED4, UBR1, C22orf42, REEP1, GEMIN6, GABARAP, MLLT11, GNL2, ATXN3, ME2, PLAA, RAD1, SNRPD2, USP5, NEIL2, EID1, BRF2, MRPL32, RTL8C, LRRC61, OTP, RAMP3, PNPO, ACP6,
VAX1, KNCN, GNMT, HSP90AA1, DKK3, GPX3, CLGN, ZNF593, ZC3H15, SMAD2, CCDC90B, C2orf66, GALT, AK8, BET1, OSTC, DRD2, CFAP20DC, SLC26A8, VDAC3, ABCD1, MICOS13, CPNE3, CCS, TRMT6,
NBDY, PRKAA2, SIX6, CHCHD2, SFTPD, NELFE, RAB1A, UBE2A, CCDC112, ZKSCAN2, KLHL35, POLI, METTL5, NXF5, ALKBH6, WDR1, CETN2, ASS1, ACTR6, NPR3, VBP1, ELMOD2, APOC1, FAM167A, HEXA,
GAA, LMAN2L, PFDN4, EXOC2, CYP51A1, FGF7P6, SURF1, MSMO1, VSTM5, MIF, GARIN1B, ATP5IF1, DGCR6, PODXL2, UQCC3, CERT1, CPSF3, FBXL13, CSNK1G3, EPDR1, MTHFSD, NBPF4, ATOX1, DDX24, DCAF17,
CCNQ, IRS2, SNX16, DKK2, PCDHB4, ATP7A, MAPDA, DPH3, CRYZ, YIPF5, OXSM, LDHA, GNG4, SERINC1, PTGER3, RABL3, PRPF4, NDUFB8, KLLN, LOC344967, BCAP31, MYC, NAA30, ABCA7, FAM174A,
STX18, LDAH, FAHD1, ERICH6, C17orf107, ADK, SPTLC1, ASL, CD27, TMEM181, JHY, C5orf15, TXNRD1, CYSTM1, COPS6, SELENOT, PRSS23, NUDT17, DOK4, CCDC186, LOC388849, SLC22A17, PDGFB, SCFD2, TLE3,
NDFIP1, PLOD2, TPPP3, TM7SF2, OAT, SPRR2G, MSANTD1, DZANK1, ELAC1, SMAP1, EFCAB7, FARSB, SLC2A3, C17orf67, MAGEH1, GCAT, MRPL23, RRAGC, ABCA17P, CTBP1, SELE, NUDT7, DNAJC19, UBA6, EPHA7,
DNAJB9, PSMA7, NSUN3, HEBP2, LDHD, TRIM36, CISD3, PEX11B, CYP4Z1, CENPBD1P, NDUFA2, SHC1, GSAP, MORF4L2, FNBP1L, AKAP6, HEY1, TMA7, FNDC10, SAMD15, TATDN3, PAK1IP1, TXNL4A, MYLK4, L1CAM,
CD200, PDIA4, SOX11, PEG10, SMC2, TEX264, N4BP3, DEGS1, PJA2, VPS4B, CDC16, PPP1R15A, ZNRD2, MRPS23, LYPLA2P1, HSP90B1, BLOC1S6, TXNL1, CD55, TMED8, RACGAP1, CEP290, RAD54B, TCP1, SH3BGRL2,
RNGTT, HAUS2, SHISA5, LOC401127, TNFRSF19, EIF4G2, SLC25A10, ZDBF2, PGM2L1, SH3BGRL3, GLOD4, SLC36A4, CEP20, SAR1A, DOK1, DGCR6L, DDOST, DYNLL1, LIG4, FAM219B, RAB9B, ABCE1, POLR2L, BORCS6, PLEKHG4,
GLB1L, CD247, ZCCHC18, CMPK1, ZNF674, SLC22A6, GPATCH2, POGLUT1, TCEAL1, CPEB1, DMGDH, LOC100128775, GSPT2, DYNC1LI1, FNDC9, LRRC52, SH3RF1, ACTR3, SOD1, MCFD2, AKR1C1, CNOT11, CACHD1, RTN4IP1, SIAE,
CENPK, GOLT1A, CHIC2, KCTD10, SCN3A, PRM3, IKBIP, TRAPPC2B, DHRS4, BLCAP, ATPSCKMT, RRN3, LEF1, NDUFB7, CYB561, B3GALNT1, COPG2, OARD1, UFM1, MYL12B, SLC9B2, ANOS1, SLC25A24, ANKRD30BP2, ZNF10,
FAM133A, KLHL4, MLYCD, TMEM191C, NPAT, CCDC6, CORO1C, SLC27A2, SMIM12, SNX10, PJA1, VRK1, CISD2, SGSM1, HES5, MRPL15, LSM5, LPGAT1, BAIAP3, SLC26A4, IRF9, PDE6H, ACHE, CELF6, DDX52,
CYB5R1, PRPH2, RAB22A, ZNF804A, RABGGTA, LRRC75B, SNAPC5, PGRMC1, AP3M1, SETD4, LOC100289026, HMGCS1, SPIN4, ZMPSTE24, SHFL, ADAM32, RUVBL1, EIF2AK2, PSMG4, FBXO2, CREBL2, SKAP1, GABRG1, DR1, COX6A2,
SLC71A1, CDO1, SUGT1, FSD1L, B3GNT1, ATG9B, RD3, HSPA13, APTX, STX11, MEAF6, PPP1R2, RTCB, DNAJC25-GNG10, RBX1, TUBB4B, MTERF3, NOP16, KIAA1191, LYSMD2, SRP72, AP4E1, CMC1, GEMIN8P4, LOC441204,
TMEM54, GOLPH3L, LOC728024, TKT, TM2D3, MRPS33, C22orf23, NSG2, GOLT1B, GSTP1, ACTL10, RENBP, AKIP1, DOLK, PAM16, HYOU1, SDSL, ATP6V1B2, DPH3P1, CCNC, KIF3A, EIF6, TESMIN, EIF3I, SLC25A46,
TRDN, SLC25A38, HEATR5B, PPM1H, SYTL2, THEM6, DLX6, KNSTRN, ZMYM3, CREM, ECT2, STK32B, ZNF18, SPA17, PIGK, WDR3, ZC3HAV1, OVOS1P, SF3B6, RIMBP2, TMEM91, NT5C2, LOXL3, E2F7, FHAD1,
PRR13, CD200R1, LOC728392, TSPYL5, SLC25A17, IFT70A, ZNF490, DPCD, ZNF280A, CABYR, FBXO43, RTP5, NEK7, TMX3, PSEN2, TRIM27, ATP6V0E2-AS1, TMEM191A, DNAJB6, TUBB8, USP14, ANXA7, ATG12, ZNF471, VPS39,
DNAAF4, UNC119, PBRM1, MARCHF5, RNF149, CRHBP, IFI27L2, SIN3B, SPATA4, MFSD1, TSNAX, IMPG2, TCAF2, ECD, OLA1, GNG10, PRKAR1A, IRX6, TTC8, FGF7, AAGAB, FDPS, WDR7, CPO, ZBTB11-AS1,
DNALI1, PRR5-ARHGAP8, FLOT2, NUDT15, PCYT2, AURKAIP1, HUWE1, LOC100130700, FIG4, PPID, DGUOK, CYSRT1, ARHGDIA, GPN1, CIMIP2C, SMARCA1, SNAPC2, TXNDC17, SPAG4, LBH, SEMA4F, NCBP2, EID2B, CAPN12, NDUFA11,
CTPS1, RWDD4, ZNF470, PARG, RAB10, UNC119B, ADAMTS7, IGF2R, GJD2, EMC7, ZNF826P, SLC26A11, SLC25A14, RERG, RPP38, MRPL13, ODAD4, YTHDF2, NIPSNAP1, GNAI3, EPS8L1, STARD3NL, ZMYND12, SPESP1, NANS,
C5orf22, GNB2, ASH2L, NXPH1, TIMM13, GJD3, HDAC6, APEH, DMRTC1, PSME2, FGGY, LY6K, WDR5B, OR13C5, LOC344382, SPRYD7, GPR143, SLX9, DSTN, MRPL55, PABPC1L2B, WNT7B, USP24, SPIN2B, GNG3,
CDC50A, TRAPPC6B, PINLYP, SPRR1B, CLIC5, MINAR2, CHMP1B, SERPINB1, ZCCHC17, BEX5, BPGM, MRPL44, SCGB3A1, ADCYAP1, PABPC1L2A, MYL6B, PSMD4, CASD1, MPHOSPH10, VMA21, ZSCAN2, RADX, ENTPD3, PCYOX1L, RHBDD2,
GBA1LP, PSMA4, ZNHIT1, TP53I3, CDC42, NOX5, CXXC4, ARMCX6, ERG28, WDR86-AS1, TAF9B, CD6, PDLIM7, MYG1, SLC9A7, ME1, ELP2, MLNR, SPG21, COMMD10, PSME3, CIAO2B, HSD17B8, TTC1, STMN3,
SMARCD3, OPA1, WASHC3, DHX57, TMEM120A, CHAC2, CCR10, LOC124685, TBCA, INO80C, VOPP1, GPA33, RAB2A, GPX1, MYOT, HSP90AB1, MND1, NTSR1, TMEM196, AURKA, OR6N2, CENPN, SLC29A4P1, SAMD9, AGPS,
STBD1, NUTM2F, NPNT, GBP7, POTEI, CAAP1, LGALS13, NOPCHAP1, PSMD5, LOC389607, LIMS3, PIK3IP1, ANXA2P1, ACTR8, RSPH14, RTRAF, SUMF1, EPB41L4B, VWA5A, COMMD6, LOC642929, DCAF12, FNDC3B, UTP25, C12orf60,
CANT1, PEX3, DIAPH1, MPP2, LPCAT1, SBDSP1, POLR3G, ZNF280B, VPS28, RNMT, LACTB, POLR2K, PRRX1, UTP14C, SLC39A2, TUBA3D, ATR, CACYBP, BUD23, ILF2, SWI5, MARCHF1, WDR19, MMGT1, USP11,
TRAPPC1, SHOC2, RINL, FICD, OR2M4, SENP8, PARPBP, ISYNA1, SND1, HS3ST4, SUOX, MASTL, NAP1L4, FAM24A, SUN3, NDUFC2, DDA1, MESD, C2orf15, CFAP47, BOD1, RHOXF1, NTS, GK, ETFA,
RPS27L, GDPD2, TIMM8B, CNST, LCMT1, PCSK5, TOM1L1, UQCC2, USP32, CADM1, ARF4, ANXA2, ZNF597, TIMM10B, PSMA3, CWC27, NKRF, HUS1, BICC1, NOP10, SGPL1, MAGED2, HSD17B7, GOLGA5, BAG2,
LOC100289361, TSPAN31, LARP1, MYDGF, DYNC1H1, KLF7, PIK3R4, TRIM24, PCLAF, ELOVL4, CETN3, HECTD1, RIT1, PNPLA4, EEF1E1, CDC37L1, MEA1, MFSD11, GGPS1, PIGW, AIG1, WDR44, ARL8B, DKC1, TRAPPC12,
CFAP91, PAFAH1B3, FAAP20, ESYT1, NEBL-AS1, CDK20, BORCS8, MAPK3, WEE1, EXOC1, EPHX2, RABIF, TPGS2, NDUFS5, FDXACB1, ID4, ATG4B, ANXA5, MTIF3, OXTR, F8A1, ARL1, EAF1, RPS6KA6, CLTB,
TMIE, AP5Z1, SPIN2A, FFAR3, TMEM130, CITED1, PSMC1, TRAPPC3L, COPG1, SKA3, FAM174B, E2F3, IL1RAPL2, CDC27, CBR4, LANCL3, ZXDA, GNLY, SMIM15, ZNF208, NUDT4B, NQO1, SHQ1, FSTL5, RNF181,
SPATC1L, PIANP, PIERCE1, CTSL, UBAP1L, NSUN7, HSFY1, IGSF22, SPR, VPS35, ODF2L, F12, AVPR1A, PTRH2, LMNB2, LARP4, CCNH, PRKX, FLJ40288, LOC729722, LOC441052, GRB10, TMEM9, LOC728613, MGAT2,
SST, BABAM1, RRP12, TEN1, CCDC126, ARHGAP36, NAP1L3, PCSK4, TINCR, SAMD3, TMEM263, STEEP1, HORMAD1, COPE, OSCP1, DUSP13B, YWHAH, GNG8, ERLEC1, CYREN, TM9SF1, DHRS12, FAF2, CSTPP1, DIS3L,
COX6B1, SOCS3, CRYL1, EBF3, PCBD2, MUC3B, PRXL2B, CIAPIN1, RAB11A, FANCF, DIRAS3, ACADM, EIF4A1P4, PLPP5, SLC30A9, STIP1, WDR27, NSMCE3, EIF2AK3, LILRB2, SUSD2, GBE1, RWDD2B, C11orf71, GORAB,
SUB1, NSFL1C, GNRHR, TBC1D32, ANKIB1, ARG2, ABCC4, CANX, EIF1AD, DEPDC4, RAB14, CKAP4, CMTR2, IGSF1, RELCH, LOC643441, TMUB1, LSM10, TSPAN2, SRP9, MRPL49, SAMD11, FGF14-AS2, DEUP1, SFXN4,
AGK, ARHGAP6, PRKY, MORN2, LCMT2, MRPL1, SOHLH2, LOXL1, ACOT7, IMMT, PDK4, CPEB2, SF3B5, HSPA5, TNIP2, DDIT3, PGAP1, SLC2A13, SHISA9, TRAM1L1, AKR1C4, LUZP2, SUMO3, BET1L, ECI2,
NLE1, ZBED11, TTC27, FST, DHX40, LOC100289143, LRP11, SNX13, MPPED2, BRI3, SLC22A1, FAM27E5, HMGCL, ARF1

Gene list: tuberomammillary nucleus, left
